Organism: Caenorhabditis elegans
Source: Gene Ontology annotations
Aspect: biological process
Evidence codes: IEA electronic annotation; IGI genetic interaction; IMP mutant phenotype

Genes annotated directly (5):
- egl-19 (Voltage-dependent L-type calcium channel subunit alpha): involved in, IGI with unc-22 PMID:22768340; IMP PMID:22768340
- pbo-4 (Na(+)/H(+) exchanger protein 7): involved in, IMP PMID:18191228
- pbo-5 (Proton-gated ion channel subunit pbo-5): involved in, IMP PMID:18191228
- unc-22 (Twitchin;non-specific serine/threonine protein kinase): involved in, IGI with unc-89 PMID:22768340; IGI with egl-19 PMID:22768340; IEA
- unc-89 (Muscle M-line assembly protein unc-89): involved in, IGI with unc-22 PMID:22768340; IEA

GO term: positive regulation of striated muscle contraction
Any process that activates or increases the frequency, rate or extent of striated muscle contraction.
Identifier: GO:0045989
Synonyms: up regulation of striated muscle contraction; up-regulation of striated muscle contraction; upregulation of striated muscle contraction
Parent terms: is a regulation of striated muscle contraction; is a positive regulation of muscle contraction
Regulates: positively regulates striated muscle contraction
